Organism: Homo sapiens
Source: miEAA, GO Annotations indirect mature

microRNAs (66):
- hsa-let-7b-5p
- hsa-miR-105-5p
- hsa-miR-1249-5p
- hsa-miR-1321
- hsa-miR-134-5p
- hsa-miR-148b-3p
- hsa-miR-151a-3p
- hsa-miR-151a-5p
- hsa-miR-151b
- hsa-miR-1538
- hsa-miR-1827
- hsa-miR-186-5p
- hsa-miR-1910-3p
- hsa-miR-211-3p
- hsa-miR-23a-3p
- hsa-miR-27b-5p
- hsa-miR-3118
- hsa-miR-3150b-3p
- hsa-miR-329-3p
- hsa-miR-335-5p
- hsa-miR-3612
- hsa-miR-362-3p
- hsa-miR-3671
- hsa-miR-375-3p
- hsa-miR-3941
- hsa-miR-421
- hsa-miR-423-5p
- hsa-miR-4276
- hsa-miR-4285
- hsa-miR-4453
- hsa-miR-4499
- hsa-miR-4510
- hsa-miR-4538
- hsa-miR-4689
- hsa-miR-4709-5p
- hsa-miR-4739
- hsa-miR-4745-3p
- hsa-miR-4756-5p
- hsa-miR-4779
- hsa-miR-4784
- hsa-miR-4789-3p
- hsa-miR-5007-5p
- hsa-miR-5190
- hsa-miR-5197-5p
- hsa-miR-548as-3p
- hsa-miR-548e-5p
- hsa-miR-603
- hsa-miR-607
- hsa-miR-6079
- hsa-miR-6127
- hsa-miR-6129
- hsa-miR-6130
- hsa-miR-6133
- hsa-miR-650
- hsa-miR-6511a-5p
- hsa-miR-665
- hsa-miR-6797-5p
- hsa-miR-6857-3p
- hsa-miR-6858-5p
- hsa-miR-765
- hsa-miR-7845-5p
- hsa-miR-7853-5p
- hsa-miR-8485
- hsa-miR-877-3p
- hsa-miR-943
- hsa-miR-96-5p

microRNA set: gamma-aminobutyric acid transmembrane transporter activity (GO:0015185)
